# mitochondrial membrane

Organism: Homo sapiens
Source: Harmonizome dataset COMPARTMENTS Text-mining Protein Localization Evidence Scores
Set type: cellular component
Association: protein-cellular component associations from automated text-mining of biomedical literature
Measurement: association by text-mining

Either of the lipid bilayers that surround the mitochondrion and form the mitochondrial envelope. (Gene Ontology, GO_0031966)

Genes (930):
BAX, CASP3, CASP9, ANXA5, BCL2L1, CASP8, SOD2, AIFM1, UCP2, PARP1, STAR, TP53, VDAC1, BCL2, DIABLO, CAT, EMP2, HK1, VIM, TOMM40, ADSS2, HPRT1, AKT1, DECR1, TIMM23,
TOMM20, UCP1, ENDOG, CS, MFN2, IMPDH1, TNFSF10, UCP3, XIAP, GPX1, DNAH8, GPX4, GPX5, PPIF, MAOB, NT5E, TSPO, BCL2L11, NDUFA1, FASLG, JUN, MFN1, VDAC2, APAF1, DNM1L,
PNP, TIMM44, INS, MDH2, MAOA, MDH1, MAPK8, HK2, UQCRFS1, IMMT, OPA1, ADK, ATIC, PHB1, DNTT, SLC25A27, SDHC, IMPDH2, CYB5A, BIRC5, FADD, ATP5PO, HSPA4, OGDH, SDHD,
TIMM22, MGAM, TNF, ACO2, APRT, CISD1, TFAM, CYP2E1, VDAC3, SDHB, TAFAZZIN, DDIT3, TIMM50, HMOX1, GOT2, TIMM17A, PPARG, GLS2, DHFR, CASP2, GLS, GOT1, HTRA2, GMPR2, DNAJC19,
AFG3L2, DHODH, AMPD3, ADA, PPAT, IDH2, FECH, SURF1, NT5C2, COQ2, SAMM50, MAVS, PLA2G1B, MTCH2, TOMM7, COX4I1, NDUFA5, ADSL, BECN1, DBI, GSR, MTOR, ALB, CARD17P, TIMM10,
AMPD1, SDHA, BNIP3, BID, GMPS, POMC, FDX1, SIRT1, PAM16, PHB2, TOMM5, CPT2, CASP6, MFF, CCND1, CCNB1, FXN, PARL, TIMM8A, CDKN1A, HSD3B1, NNT, IMPA1, FCF1, NOS3,
CASP7, GAPDH, PISD, PYGM, SUMF2, PYGB, PYGL, PINK1, TIMM9, NDUFA13, CRYZ, CD4, SPG7, PKM, BIRC2, SLC25A20, SPPL2C, CRAT, HSPD1, GK, IMMP2L, TIMM13, NQO1, NME4, COQ9,
PKLR, PFKM, HSP90AA1, SCO2, KMO, CPT1A, CDC25C, PRDX5, GDAP1, HIF1A, CDK2, TXN, BAD, ITPA, PLSCR3, PC, ETFDH, PDSS2, TNFRSF10B, PPOX, NRF1, UQCRB, SLC25A10, SLC7A11, GSTA4,
HCCS, SYNJ2BP, GSTA1, PTGS2, SLC25A6, TNFRSF1A, ELANE, GCLC, GSTA3, GSTA2, NOX4, ESR1, RHBDL1, CASP10, STAT3, CYB5B, SLC25A31, CDSN, CDK4, BCS1L, GPD2, MICU1, PTEN, NDUFS4, ATP4A,
SCO1, ROMO1, BRAP, COX10, UQCRC2, AMPD2, TKFC, ATP12A, LETM1, CHCHD3, EIF2AK3, RIGI, OMA1, BDH1, TOB1, GSTM2, COX5A, GZMB, STC1, PRKN, HAX1, ABCB10, DENR, UQCRQ, SUOX,
SLC25A14, CYP11A1, STOML2, CREB1, CAST, H2AX, HDAC9, COX17, TMEM70, UQCR10, IL3, BNIP3L, IPO7, IMMP1L, TYMS, NME3, AQP8, NFE2L2, SIM1, CHCHD4, BMF, LCLAT1, IGF1, BIRC3, IDH1,
CALM2, CKMT1B, NDUFS7, CSN1S1, C19orf12, CALM3, CALM1, COX11, MAP2, ATG5, MAP4, IPO13, NDUFS8, G6PD, TTC19, PPARA, IL6, PPARGC1A, MAPK14, GCG, PGS1, SLC25A37, NDUFS3, NME2, SLC8B1,
MB, MARCHF5, GMPR, OTC, YME1L1, HTT, ATP5IF1, NGF, SRC, ALPG, ALPL, ALPP, DDX21, ATF4, PARK7, LDHA, CYP2B6, BDH2, MAPT, CASP4, MAPK3, COQ3, PRDX3, SLC25A23, ABCC8,
PRSS3, CYP11B2, BBC3, COQ4, PRODH, ATAD3A, GFER, SLC25A4, SDHAF1, VCL, COX5B, AKR1B1, CTSB, NDUFB6, DNM1, ABCB8, GART, FOXM1, TOMM22, CKM, MGST1, MRS2, EGFR, SLC25A3, CHKB,
LDB3, GPAM, TXN2, KRAS, CKMT2, HRAS, NFKBIA, GCK, LRRK2, NOS2, SIRT3, PLA2G6, GJA1, TNFRSF10A, AK1, KNG1, SLC25A19, CDK6, LCK, SLC8A1, OPA3, GSK3B, NECTIN1, CERT1, XDH,
IL1B, MPV17, UQCRC1, ABCB6, DCK, GDA, SCP2, NDUFS2, ACADVL, COX6C, TGFB1, HSPA9, CTSS, NDUFS6, COQ7, TMEM126A, ACHE, APP, PCNA, VEGFA, LEP, KCNMA1, KCNJ11, PRELID1, AACS,
NT5C1A, RHOT1, POLG, OAT, XPNPEP1, CKMT1A, PPIG, SLC25A24, FES, F2, TH, MAP1LC3B, FIS1, CBS, SFXN3, FN1, NDUFA9, NDUFAF2, NDUFV2, CDK1, GLRX2, FKBP8, ACBD3, RNF123, LIPE,
BCHE, HRK, NDUFS1, KCNA5, GIMAP5, NDUFV1, AHCY, MDM2, ATF6, BOC, XBP1, BCL2L2, MTX1, KCNJ8, ALDH2, ATP11A, FTH1, SLC25A41, SLC25A22, MXD3, MPO, PGLS, IL2, ICAM1, DDT,
SLC2A1, BOLA3, COX15, NPR1, CDKN2A, ZHX2, ODC1, MMD, TST, AUH, RHOD, MT1A, OSBP, CYC1, CPS1, CLEC3A, ITPR1, TGM2, GCLM, DUSP18, FTL, HSPA5, SLC25A11, HADH, DUOX2,
CHDH, IGF1R, GUCY2C, NPTX2, MCU, LCP2, CD36, MTX2, COXFA4, CPT1C, APOOL, CLEC2B, CKB, SLC25A25, ABL1, SLC25A47, PLEKHF1, NR3C1, CLEC10A, PTS, CFLAR, SFXN1, MOCOS, MT-ATP8, G6PC1,
CDH1, CDKN1B, PRNP, CIDEC, NDUFA8, CABIN1, FGF21, PGM2L1, LYRM7, IGF2BP2, NOX1, ACLY, GADD45A, GPX3, BCL2L10, DHX9, ABCB1, TMEM132D, CD40, CD248, CD34, TXNRD1, JAK2, WEE1, ABCG2,
ESRRA, BDNF, SLC25A42, AARS2, DNAJC15, G6PC3, COX18, GNRH1, PRSS50, SCARB2, HADHA, ACP3, DGUOK, PLS3, PFKFB3, POR, FASN, MAP3K5, SLC25A21, EDNRB, SCARB1, PNPLA2, SDHAF2, GDF15, ATAD3C,
IGF2, SLC25A40, MAP2K4, BAK1, ATP5PB, RAC3, SLC25A33, FKBP9, IGKV1-17, SIGLEC8, ITPR3, RAC1, USP30, RGMB, PDK2, AKT2, LYRM1, CISD2, HIGD1A, TP53AIP1, IGLV2-8, DCAF12, COX20, ASS1, MSRA,
CHEK1, MIXL1, GLUL, IRS1, FKBP6, ITK, FKBP7, SLC25A1, FKBP3, IRF3, FOS, SSBP1, FGF2, YARS2, SMUG1, COQ6, AKAP1, CDA, SELENOH, FLAD1, PTPA, FSHR, IFNA1, SLC25A32, NDUFB7,
ITGAM, TOP1, ACSL1, STYK1, NUBPL, PGK1, INSR, CDR2, MMP9, LDHAL6A, TEAD2, ALKBH7, MCL1, PSMB4, MTARC1, CSF2, TOMM70, PRPS2, DUOX1, ATG12, RMND1, FOXP2, STAT1, TIMM17B, APOO,
GRM4, GPAT2, HSP90B1, MLX, CYP24A1, GLB1, NDUFA6, RPS6KB1, ACTB, EIF4EBP1, SCCPDH, SLC29A1, C1QBP, STARD4, NCAM1, PTGS1, PRPS1, KEAP1, MTCH1, AK2, CYB5R3, SLC35F6, LAP3, RARS2, FDXR,
RB1, DAP, TRAP1, FKBP2, PRF1, IKBKB, SLC16A3, CIB1, LOX, PSEN2, THYN1, NDUFB8, STK11, NEU4, NPPA, SERAC1, CD38, TENT4A, HOPX, SLC25A15, SFMBT1, ATG7, MYC, MTRFR, SOCS2,
ATM, NR5A1, HSF1, UCN2, ERBB2, CTSD, ACTG1, GATB, TRPV1, MRPL47, OSGEPL1, DCDC1, DNAJC24, ZBTB10, NFU1, MPC2, MPC1, SLC25A44, SLC25A46, SLC25A45, HSD3B2, VARS1, FKBP10, NIT1, ACO1,
PUS1, SLC2A4, COX7A1, DNAJC11, TMEM14A, MYPOP, MTARC2, PPIA, APOE, IFNB1, BIK, SLC25A28, TFRC, ATP5MJ, CMC1, LHCGR, CYP1A1, TEC, ZNF205, SLC25A43, COX6B2, ADO, GZMH, GATA4, GZMK,
IRS2, MOAP1, CELSR3, SELENOS, HMGCR, HINT2, QTRT2, ERAL1, C20orf144, PAPSS1, CDS2, STARD6, CFD, RYR1, CYP11B1, KCNK9, HM13, ACOT12, SLC7A14, STARD3, SIAH3, TOMM34, ANKS3, ERI1, TOMM40L,
NLRX1, MLXIP, PPP2R5E, TEX2, THBS3, RNF185, ARMCX3, C1QTNF6, ANKS6, SH3GLB1, PRUNE2, GDAP1L1, GHITM, RAB6B, PDZD8, STARD7, NDUFAF6, SFXN4, MCUR1, HUWE1, MIPEP, COX4I2, FH, TRAK1, USP16,
RDH14, ATP4B, COA6, FASTKD3, SLC29A2, IDH3B, VPS39, NDUFAF5, FUNDC1, FASTKD1, PURG, COX8C, FAM162A, MICOS10, PIP5KL1, BCL2A1, RBKS, RTN4IP1, FGD4, COA5, TMEM65, ISCU, QTRT1, GALNT2, CDS1,
COA7, TRMU, UQCR11, TIMM23B, MRPS22, CHCHD10, SLC25A13, MRPL53, RBM41, CTPS1, TIMMDC1, NDUFA11, IGF2BP3, TMEM14C, ASPG, MGARP, VCP, PIP5K1B, CHCHD6, B4GALNT2, PYCR1, TK2, LETMD1, COX16, NR0B1,
PIP5K1A, DMPK, FOXRED1, ADCK2, NT5C3A, FASTKD2, COQ8B, COX6A1, CP, NADK2, PPP2R2B, COA3, CABS1, MTHFD2L, NDUFAF1, NDUFB1, ESYT2, HTR6, PLEKHA1, SLC27A1, UQCC3, HSPA8, DMRTA1, NMT1, ATAD3B,
KSR1, TPMT, DYNLT4, GRK4, PCTP, AGK, DNASE1, BRWD1, CYP27B1, GTPBP6, KLHL27, ATP6V1D, CYB5R2, MX2, NADK, ILF2, ATCAY, SORD, RMDN3, AAAS, BCO2, CYB5R1, TAS1R1, IGLL5, PPIC,
PFAS, SLC25A12, HSPA1L, COX19, GDF5, MTFR1, CDIPT, NDUFS5, OXA1L, RDH13, SERINC2, WSB1, NDUFB10, SERINC1, HMOX2, OLFML3, DNLZ, SEPTIN4, EDDM3B, KYAT1, RNF43, LONP1, GRK6, RNF5, AIFM2,
SLC25A17, SACK1H, AOX1, NDUFAF3, YARS1, FOSL2, ABCB7, ADRB3, GNAT3, SUCLA2, SARDH, TYMP, PIGL, HIBCH, SLC25A30, BLVRA, DNAJA2, BPIFA1, MIR210, NUAK2, COQ8A, RALBP1, HACD3, MRPS12, SYNJ2,
UMPS, LIAS, IGF2BP1, KPTN, CPOX
